Disease: Meckel's diverticulum
Species: Homo sapiens
Database: Rat Genome Database disease ontology annotations
Description: A physical disorder that is characterized by a congenital abnormality characterized by the outpouching or sac formation in the ileum.
Identifier: DOID:9487
Synonyms: Meckel diverticulum; persistent vitelline duct
Parent terms: is a physical disorder; is a Diverticulum; is a Digestive System Abnormalities
Evidence codes: IAGP association of genotype and phenotype

Genes annotated directly (1):
- PI4KA (phosphatidylinositol 4-kinase alpha): IAGP from ClinVar PMID:25741868
